# TYK2

Organism: Homo sapiens
Source: Enrichr library KEA 2015
Set type: substrates of a kinase
Resource: http://amp.pharm.mssm.edu/Enrichr

Genes (9):
STAT2, STAT1, RACK1, TYK2, IFNAR1, IL10RA, IL13RA1, STAT5B, SIVA1
